Term: stomach
Species: Mus musculus
Database: TISSUES (Jensen lab), knowledge channel; confidence from 1 to 5
Description: A dilatation of the alimentary canal of a vertebrate communicating anteriorly with the esophagus and posteriorly with the duodenum.
Identifier: BTO:0001307
Parent terms: part of gastrointestinal tract
Aspect: BrendaTissueOBO

Genes annotated directly: confidence 4, UniProtKB-RC (28):
- Akr1c13 (aldo-keto reductase family 1, member C13)
- Clvs2 (clavesin 2)
- Ergic2 (ERGIC and golgi 2)
- Fam111a (family with sequence similarity 111, member A)
- Fuca2 (fucosidase, alpha-L- 2, plasma)
- Ghrl (ghrelin)
- Gpbp1 (GC-rich promoter binding protein 1)
- Hbb-bs (hemoglobin, beta adult s chain)
- Kcnip2 (Kv channel-interacting protein 2)
- Krt8 (keratin 8)
- Mrpl24 (mitochondrial ribosomal protein L24)
- Mtch2 (mitochondrial carrier 2)
- Mtpn (myotrophin)
- Mydgf (myeloid derived growth factor)
- Ndufab1 (NADH:ubiquinone oxidoreductase subunit AB1)
- Nkd2 (naked cuticle 2)
- Paip2 (polyadenylate-binding protein-interacting protein 2)
- Prdx1 (peroxiredoxin 1)
- Prpf19 (pre-mRNA processing factor 19)
- Rhot1 (ras homolog family member T1)
- Rpl32 (ribosomal protein L32)
- Rpl37 (ribosomal protein L37)
- Rpl39 (ribosomal protein L39)
- Samm50 (SAMM50 sorting and assembly machinery component)
- Ssrp1 (structure specific recognition protein 1)
- Tff2 (trefoil factor 2 (spasmolytic protein 1))
- Ugt1a9 (UDP glucuronosyltransferase 1 family, polypeptide A9)
- Uhrf1 (ubiquitin-like, containing PHD and RING finger domains, 1)
